Organism: Saccharomyces cerevisiae S288C
Source: Alliance of Genome Resources disease annotations
Evidence codes: IEA electronic annotation

Associated genes (2):
- HHT1 (histone H3): implicated via orthology, IEA based on His3.3A (Dme)
- HHT2 (histone H3): implicated via orthology, IEA based on His3.3A (Dme)

Disease: diffuse midline glioma, H3 K27-altered
A histone mutated tumor that is characterized by loss of histone H3 p.K28me3 (K27me3) methylation and located throughout the midline structures of the central nervous system. Methylation loss may be due to p.K28M (K27M) mutation in one of the histone H3 isoforms (H3.1, H3.2, or H3.3), overexpression of EZHIP, or mutation of the EGFR gene.
Identifier: DOID:0080684
Parent terms: is a high grade glioma
